Organism: Danio rerio
Source: ZFIN single-gene phenotypes, by affected structure or process
Aspect: biological process

Genes whose perturbation gives this phenotype (2):
- mapk8ip3 (mitogen-activated protein kinase 8 interacting protein 3): (decreased occurrence) mapk8ip3<nl7/nl7>; nl1Tg ZDB-PUB-130402-5
- vezt (vezatin, adherens junctions transmembrane protein): (disrupted) vezt<y624/y624>; nl1Tg ZDB-PUB-200814-11

Phenotype: retrograde axonal transport
The directed movement of organelles or molecules along microtubules from the cell periphery toward the cell body in nerve cell axons.
Identifier: GO:0008090
Synonyms: retrograde axon cargo transport
Parent terms: is a axonal transport
Child terms with annotated genes: retrograde axonal protein transport (1)
